Organism: Rattus norvegicus
Source: Rat Genome Database disease ontology annotations
Evidence codes: ISO sequence orthology

Genes annotated directly (5):
- Atrx (ATRX, chromatin remodeler): ISO from ClinVar PMID:24705251
- Dicer1 (dicer 1 ribonuclease III): ISO from ClinVar PMID:25741868
- Fgfr1 (Fibroblast growth factor receptor 1): ISO from ClinVar PMID:27993330
- Kras (KRAS proto-oncogene, GTPase): ISO from ClinVar PMID:15696205
- Pot1 (protection of telomeres 1): ISO from ClinVar PMID:25741868

Disease: high-grade astrocytoma with piloid features
An anaplastic astrocytoma that is characterized by high-grade piloid and/or glioblastoma-like histological features. It may occur anywhere in the central nervous system but most often arises in the posterior fossa.
Identifier: DOID:0081304
Parent terms: is a anaplastic astrocytoma
